hydrolase activity, acting on carbon-nitrogen (but not peptide) bonds, in linear amides
Rattus norvegicus, Gene Ontology annotations

Catalysis of the hydrolysis of any non-peptide carbon-nitrogen bond in a linear amide.

Identifier: GO:0016811
Parent terms: is a hydrolase activity, acting on carbon-nitrogen (but not peptide) bonds
Child terms with annotated genes: peptide-N4-(N-acetyl-beta-glucosaminyl)asparagine amidase activity (1); N-acetylglucosaminylphosphatidylinositol deacetylase activity (1); beta-ureidopropionase activity (1); N4-(beta-N-acetylglucosaminyl)-L-asparaginase activity (1); amidase activity (4); aminoacylase activity (6); arylformamidase activity (1); glutaminase activity (6); N-acetylglucosamine-6-phosphate deacetylase activity (1); formylmethionine deformylase activity (1); N-acetylmuramoyl-L-alanine amidase activity (5); N-acylsphingosine amidohydrolase activity (6); fatty acid amide hydrolase activity (3); pantetheine hydrolase activity (2); aspartoacylase activity (1); protein-malonyllysine demalonylase activity (1); protein deglycase activity (2); peptide deformylase activity (1); tubulin deacetylase activity (2); adenosine 5'-monophosphoramidase activity (4); N-(long-chain-acyl)ethanolamine deacylase activity (2); arylalkyl acylamidase activity (1); acetylputrescine deacetylase activity (1); acetylspermidine deacetylase activity (1); biotinidase activity (1); N-acetylglucosamine deacetylase activity (4); N-formylglutamate deformylase activity (1); omega-amidase activity (1); protein-glutamine glutaminase activity (2); lipoamidase activity (1); protein-N-terminal glutamine amidohydrolase activity (1); deaminated glutathione amidase activity (1); histone deacetylase activity, hydrolytic mechanism (12); protein decrotonylase activity (6); protein de-2-hydroxyisobutyrylase activity (2); protein asparagine deamidase activity (3)
Aspect: molecular function
Evidence codes: IBA biological aspect of ancestor; IEA electronic annotation; ISO sequence orthology

Genes annotated directly (4):
- Asah1 (N-acylsphingosine amidohydrolase 1): enables, ISO
- Aspa (aspartoacylase): enables, IEA; IBA
- Klk1c10 (kallikrein 1-related peptidase C10): enables, ISO
- Pm20d1 (peptidase M20 domain containing 1): enables, IBA; IEA; ISO

Genes annotated directly: enables, IEA (7):
Acy3, Btd, Nit1, Nit2, Ntaq1, Vnn1, Vnn3

Further genes annotated to more specific terms (63):
- Hdac10 (histone deacetylase 10)
- Nadsyn1 (NAD synthetase 1)
- Upb1 (beta-ureidopropionase 1)
- Ndst4 (N-deacetylase and N-sulfotransferase 4)
- Naaa (N-acylethanolamine acid amidase)
- Hdac11 (histone deacetylase 11)
- Pigl (phosphatidylinositol glycan anchor biosynthesis, class L)
- Ndst3 (N-deacetylase and N-sulfotransferase 3)
- Hdac3 (histone deacetylase 3)
- Pglyrp4 (peptidoglycan recognition protein 4)
- Acr (acrosin)
- Hdac1 (histone deacetylase 1)
- Hdac5 (histone deacetylase 5)
- Asah2 (N-acylsphingosine amidohydrolase 2)
- Gls (glutaminase)
- Sirt4 (sirtuin 4)
- Pglyrp1 (peptidoglycan recognition protein 1)
- Ngly1 (N-glycanase 1)
- Sirt1 (sirtuin 1)
- Afmid (arylformamidase)
- Sirt5 (sirtuin 5)
- Hint3 (histidine triad nucleotide binding protein 3)
- Cad (carbamoyl-phosphate synthetase 2, aspartate transcarbamylase, and dihydroorotase)
- Aadac (arylacetamide deacetylase)
- Gls2 (glutaminase 2)
- Hdac6 (histone deacetylase 6)
- Cat (catalase)
- Fhit (fragile histidine triad diadenosine triphosphatase)
- Tgm2 (transglutaminase 2)
- Hdac8 (histone deacetylase 8)
- Hdac7 (histone deacetylase 7)
- Acer2 (alkaline ceramidase 2)
- Hdac2 (histone deacetylase 2)
- Kiaa1755 (KIAA1755 ortholog)
- Ndst2 (N-deacetylase and N-sulfotransferase 2)
- Naalad2 (N-acetylated alpha-linked acidic dipeptidase 2)
- Acy1 (aminoacylase 1)
- Ntan1 (N-terminal asparagine amidase)
- Acer3 (alkaline ceramidase 3)
- Amdhd2 (amidohydrolase domain containing 2)
- Asns (asparagine synthetase (glutamine-hydrolyzing))
- Sirt2 (sirtuin 2)
- Pdf (peptide deformylase (mitochondrial))
- Hdac4 (histone deacetylase 4)
- Pglyrp2 (peptidoglycan recognition protein 2)
- Acer1 (alkaline ceramidase 1)
- Hdac9 (histone deacetylase 9)
- ENSRNOG00000069013
- Aga (aspartylglucosaminidase)
- Hdac1l (histone deacetylase 1-like)
- Hint2 (histidine triad nucleotide binding protein 2)
- Aspg (asparaginase)
- Pglyrp3 (peptidoglycan recognition protein 3)
- Asrgl1 (asparaginase and isoaspartyl peptidase 1)
- Hint1 (histidine triad nucleotide binding protein 1)
- Faah (fatty acid amide hydrolase)
- Ctps1 (CTP synthase 1)
- Sirt6 (sirtuin 6)
- Park7 (Parkinsonism associated deglycase)
- Pter (phosphotriesterase related)
- Qrsl1 (glutaminyl-tRNA amidotransferase subunit QRSL1)
- Ndst1 (N-deacetylase and N-sulfotransferase 1)
- LOC134485743 (peptidoglycan recognition protein 3-like)
